ATP5F1B (Homo sapiens): relations recorded in curated interaction databases

ATP5F1B interacts with A2M (IntAct) [PMID 17174955]; AAR2 (BioGRID) [PMID 28515276]; AARS2 (BioGRID) [PMID 34079125]; ABCA2 (BioGRID) [PMID 33961781]; ABCD4 (IntAct/BioGRID) [PMID 30021884]; ABCG2 (BioGRID) [PMID 33961781]; ACAD9 (IntAct/BioGRID) [PMID 23260140, 32877691]; ACE2 (BioGRID) [PMID 36057605]; ACKR3 (IntAct/BioGRID) [PMID 26186194, 26496610, 28514442, 33961781]; ACLY (BioGRID) [PMID 35831314]; ACTB (IntAct/BioGRID) [PMID 17174955, 31536960]; ACTC1 (BioGRID) [PMID 30890647]; ACTG1 (BioGRID) [PMID 35831314]; ADRB2 (BioGRID) [PMID 23798571]; AGPS (BioGRID) [PMID 31536960]; AGR2 (BioGRID) [PMID 30575818, 31436131]; AIFM1 (IntAct/BioGRID) [PMID 29568061, 34079125, 35831314]; AIMP2 (BioGRID) [PMID 31792442, 35546148]; AKAP1 (BioGRID) [PMID 34079125]; ALG10B (IntAct/BioGRID) [PMID 28514442, 33961781]; ALPP (IntAct) [PMID 17174955]; ANAPC2 (BioGRID) [PMID 34079125]; ANG (IntAct) [PMID 28777577]; ANKRD55 (BioGRID) [PMID 31620119]; ANLN (BioGRID) [PMID 31586073].
ATP5F1B interacts with ANO7 (BioGRID) [PMID 32176628]; ANXA7 (IntAct/BioGRID) [PMID 21900206]; APOA1 (HPRD) [PMID 2687158]; APOD (IntAct) [PMID 17174955]; APOE (BioGRID) [PMID 31536960]; AR (BioGRID) [PMID 32814769]; ARAF (IntAct/BioGRID) [PMID 25852190, 29777862]; ARL8B (IntAct) [PMID 17174955]; ARMC12 (BioGRID) [PMID 30026490]; ARMC5 (BioGRID) [PMID 35687106]; ARMCX3 (BioGRID) [PMID 31536960]; ARRB1 (IntAct/BioGRID) [PMID 17620599]; ASAH1 (IntAct) [PMID 17174955]; ASB11 (BioGRID) [PMID 24337577]; ASB5 (BioGRID) [PMID 24337577]; ASPH (BioGRID) [PMID 31536960]; ASXL1 (BioGRID) [PMID 36180891]; ASXL2 (BioGRID) [PMID 36180891]; ASXL3 (BioGRID) [PMID 36180891]; ATF1 (BioGRID) [PMID 25192599]; ATF2 (IntAct/BioGRID) [PMID 22304920]; ATG12 (BioGRID) [PMID 34079125]; ATG16L1 (BioGRID) [PMID 30196744]; ATP5F1A (IntAct/BioGRID) [PMID 17174955, 19688755, 22939629, 23260140, 24983503, 25416956 and 6 more]; ATP5F1C (IntAct/BioGRID/HPRD) [PMID 8065448, 19688755, 22939629, 23260140, 26344197, 28514442 and 2 more].
ATP5F1B interacts with ATP5F1D (IntAct/BioGRID) [PMID 19688755, 22939629, 23260140, 26344197, 28514442, 33961781]; ATP5F1E (BioGRID) [PMID 35831314]; ATP5IF1 (IntAct/BioGRID) [PMID 28514442, 30021884, 33961781, 35831314]; ATP5MC3 (IntAct/BioGRID) [PMID 28514442, 33961781]; ATP5ME (IntAct/BioGRID) [PMID 19688755, 26344197, 33961781]; ATP5MF (IntAct/BioGRID) [PMID 19688755, 26344197]; ATP5MG (IntAct/BioGRID) [PMID 19688755, 23260140, 26344197, 28514442, 33961781]; ATP5PB (IntAct/BioGRID) [PMID 19688755, 23260140, 26186194, 26344197, 28514442, 33961781]; ATP5PD (IntAct/BioGRID) [PMID 19688755, 23260140, 26344197, 28514442, 30021884, 33961781]; ATP5PF (IntAct/BioGRID) [PMID 16230521, 19688755, 28514442, 33961781]; ATP5PO (IntAct/BioGRID) [PMID 22939629, 23260140, 26344197, 28514442, 31536960, 33961781]; ATP6V0C (IntAct/BioGRID) [PMID 28514442, 33961781]; ATP6V0D1 (IntAct/BioGRID) [PMID 17174955, 26344197]; ATP6V1A (IntAct/BioGRID) [PMID 17174955, 31536960]; ATP6V1B2 (IntAct/BioGRID) [PMID 17174955, 22939629, 26344197, 31536960]; ATPAF1 (IntAct/BioGRID/HPRD) [PMID 11410595, 12206899, 28514442, 33961781]; ATPAF2 (IntAct/BioGRID) [PMID 21516116, 25416956, 29892012, 31515488, 32296183, 33961781]; ATXN1 (IntAct) [PMID 32814053]; ATXN3 (BioGRID) [PMID 30455355]; AUH (BioGRID) [PMID 32877691]; AURKAIP1 (IntAct/BioGRID) [PMID 29568061]; AURKB (BioGRID) [PMID 31586073]; AZU1 (IntAct) [PMID 17174955]; B4GALT3 (IntAct/BioGRID) [PMID 26186194, 28514442, 33961781]; BAG5 (BioGRID) [PMID 32850835].
ATP5F1B interacts with BAP1 (BioGRID) [PMID 35446349]; BCKDHA (BioGRID) [PMID 31536960]; BGLT3 (BioGRID) [PMID 32347575]; BIRC3 (BioGRID) [PMID 30948266]; BLK (IntAct/BioGRID) [PMID 25852190, 31980649]; BMI1 (IntAct/BioGRID) [PMID 24457600, 34316702]; BRD4 (BioGRID) [PMID 31239290]; BTK (IntAct/BioGRID) [PMID 21080425]; BTRC (BioGRID) [PMID 36199071]; BYSL (IntAct/BioGRID) [PMID 32296183]; C1QBP (IntAct/BioGRID) [PMID 28892042, 32877691]; C1orf94 (IntAct/BioGRID) [PMID 30021884]; C3AR1 (IntAct/BioGRID) [PMID 28514442]; C3orf62 (IntAct) [PMID 35016035]; C8orf82 (BioGRID) [PMID 32877691]; CA9 (BioGRID) [PMID 23181366]; CALR (BioGRID) [PMID 26344197]; CAND1 (IntAct/BioGRID) [PMID 21145461]; CANX (BioGRID) [PMID 31536960]; CAPN6 (IntAct) [PMID 17174955]; CAPZB (BioGRID) [PMID 35271311]; CAV2 (IntAct/BioGRID) [PMID 31980649]; CCDC8 (BioGRID) [PMID 24711643]; CCDC90B (BioGRID) [PMID 32877691]; CCND2 (BioGRID) [PMID 27371349].
ATP5F1B interacts with CCNF (BioGRID) [PMID 33729478, 36114006]; CCR1 (IntAct/BioGRID) [PMID 28514442]; CD177 (IntAct) [PMID 21193407]; CD27 (BioGRID) [PMID 33961781]; CDC73 (BioGRID) [PMID 27462432]; CDK2 (BioGRID) [PMID 21319273]; CDK4 (IntAct/BioGRID) [PMID 21900206]; CDK7 (BioGRID) [PMID 36042349]; CDK9 (BioGRID) [PMID 26209609, 27684187]; CDKN1A (IntAct/BioGRID) [PMID 21900206]; CEP250 (IntAct/BioGRID) [PMID 30021884]; CERS2 (IntAct/BioGRID) [PMID 28514442, 33961781]; CERS6 (BioGRID) [PMID 33961781]; CETN3 (BioGRID) [PMID 30251372]; CFTR (IntAct/BioGRID) [PMID 26618866, 29924966, 36012204]; CHCHD4 (BioGRID) [PMID 22939629]; CHD3 (BioGRID) [PMID 28977666]; CHD4 (BioGRID) [PMID 28977666]; CHMP4B (BioGRID) [PMID 31586073]; CHRM4 (IntAct/BioGRID) [PMID 28514442]; CIT (BioGRID) [PMID 31586073]; CKMT1A (IntAct) [PMID 17174955]; CKMT1B (IntAct) [PMID 17174955]; CLPP (BioGRID) [PMID 32628020]; COA3 (BioGRID) [PMID 31536960].
ATP5F1B interacts with COLEC10 (HPRD) [PMID 16236267]; COLGALT1 (BioGRID) [PMID 35831314]; CORO1B (BioGRID) [PMID 31536960]; CORO1C (BioGRID) [PMID 31536960]; COX14 (IntAct/BioGRID) [PMID 29568061]; COX4I1 (BioGRID) [PMID 31536960]; COX5A (BioGRID) [PMID 31536960]; COX5B (BioGRID) [PMID 31536960]; COX7A2 (BioGRID) [PMID 31536960]; COX7A2L (BioGRID) [PMID 31536960]; COX7C (BioGRID) [PMID 31536960]; COX8A (BioGRID) [PMID 34079125]; CPT1A (BioGRID) [PMID 31536960]; CRBN (BioGRID) [PMID 26990986]; CS (BioGRID) [PMID 32877691, 34079125]; CSAG2 (IntAct) [PMID 32761762]; CSAG3 (IntAct) [PMID 32761762]; CSNK1A1 (BioGRID) [PMID 27684187]; CTBP1 (IntAct) [PMID 31041561]; CTCF (BioGRID) [PMID 30459231]; CTNNA3 (IntAct/BioGRID) [PMID 28514442]; CTNNB1 (BioGRID) [PMID 27684187]; CTSG (IntAct) [PMID 17174955]; CUL3 (IntAct/BioGRID) [PMID 21145461, 35563538]; CUL4A (BioGRID) [PMID 36688959].
ATP5F1B interacts with CUL7 (BioGRID) [PMID 24711643, 31343991]; CYB5R1 (BioGRID) [PMID 31536960]; CYB5R3 (BioGRID) [PMID 31536960]; CYC1 (BioGRID) [PMID 31536960]; CYLD (BioGRID) [PMID 27591049]; CYP11A1 (IntAct) [PMID 17174955]; CYP19A1 (IntAct) [PMID 17174955]; DDOST (IntAct) [PMID 17174955]; DDRGK1 (BioGRID) [PMID 32807901]; DDX11 (IntAct/BioGRID) [PMID 30021884]; DDX28 (IntAct) [PMID 28892042]; DDX60L (IntAct/BioGRID) [PMID 30021884]; DHFR2 (BioGRID) [PMID 34079125]; DHX9 (BioGRID) [PMID 35831314]; DIRAS2 (BioGRID) [PMID 35173535]; DIRAS3 (BioGRID) [PMID 34079125]; DISC1 (IntAct) [PMID 31413325]; DLAT (IntAct) [PMID 28892042]; DLD (IntAct) [PMID 28892042]; DLST (IntAct/BioGRID) [PMID 17174955, 22939629, 28892042]; DMAC2L (IntAct) [PMID 19688755]; DNAJC28 (IntAct/BioGRID) [PMID 28514442, 33961781]; DOP1B (IntAct) [PMID 35914814]; DOT1L (BioGRID) [PMID 35850772]; DSCAM (IntAct) [PMID 35914814].
ATP5F1B interacts with DTX3 (BioGRID) [PMID 33403043]; ECI2 (IntAct/BioGRID) [PMID 30021884]; ECSIT (IntAct) [PMID 23260140]; EEF1A1 (BioGRID) [PMID 26344197, 35831314]; EEF2 (BioGRID) [PMID 31536960]; EFTUD2 (BioGRID) [PMID 28515276]; EGFR (IntAct) [PMID 15657067]; EGLN3 (BioGRID) [PMID 26972000]; EIF4ENIF1 (BioGRID) [PMID 34133714]; EIF5A (BioGRID) [PMID 22939629]; EMC1 (BioGRID) [PMID 27342126]; EMC2 (BioGRID) [PMID 27342126, 31536960]; EMC4 (BioGRID) [PMID 31536960]; EMC8 (BioGRID) [PMID 31536960]; ERAL1 (IntAct) [PMID 28892042]; ERGIC1 (BioGRID) [PMID 34079125]; ESR1 (IntAct/BioGRID) [PMID 21182205, 25604459, 31527615]; ESR2 (BioGRID) [PMID 29509190]; EXD2 (BioGRID) [PMID 32877691]; EXOC5 (BioGRID) [PMID 35831314]; EZH2 (BioGRID) [PMID 24457600, 36517590]; F2RL1 (BioGRID) [PMID 33961781]; FAF1 (BioGRID) [PMID 28443643]; FAF2 (IntAct/BioGRID) [PMID 22119785]; FANCA (BioGRID) [PMID 14499622].
ATP5F1B interacts with FANCD2 (BioGRID) [PMID 31180492]; FASTKD2 (IntAct) [PMID 28892042]; FASTKD5 (BioGRID) [PMID 32877691]; FBP1 (BioGRID) [PMID 32041737]; FBXO25 (BioGRID) [PMID 20473970]; FBXO6 (BioGRID) [PMID 22268729]; FBXW11 (BioGRID) [PMID 25515538]; FBXW7 (BioGRID) [PMID 33658012]; FBXW8 (BioGRID) [PMID 31343991]; FDX1 (BioGRID) [PMID 20547883]; FGD5 (BioGRID) [PMID 33762435]; FGFR1 (BioGRID) [PMID 18022941]; FHIP2B (IntAct) [PMID 34882091]; FIS1 (IntAct/BioGRID) [PMID 24176932, 32877691]; FLNC (BioGRID) [PMID 35831314]; FLOT1 (IntAct) [PMID 24983503]; FLOT2 (IntAct) [PMID 24983503]; FMNL1 (BioGRID) [PMID 23182705]; FN1 (IntAct/BioGRID) [PMID 19738201]; FOXO1 (BioGRID) [PMID 36964488]; FOXRED1 (IntAct) [PMID 23260140]; FPR2 (IntAct/BioGRID) [PMID 28514442, 33961781]; FUS (BioGRID) [PMID 25192599]; FXYD6 (BioGRID) [PMID 33961781]; FZD1 (IntAct/BioGRID) [PMID 26496610].
ATP5F1B interacts with GABARAP (IntAct) [PMID 20562859]; GABARAPL1 (IntAct) [PMID 20562859]; GABARAPL2 (IntAct) [PMID 20562859]; GAPDH (IntAct) [PMID 17174955]; GATA4 (BioGRID) [PMID 35182466]; GATD3 (BioGRID) [PMID 32877691]; GBA1 (IntAct) [PMID 17174955]; GBP1 (BioGRID) [PMID 22863883]; GFM1 (BioGRID) [PMID 32877691]; GFM2 (BioGRID) [PMID 32877691]; GFPT1 (BioGRID) [PMID 26344197]; GFPT2 (BioGRID) [PMID 26344197]; GJA1 (BioGRID) [PMID 35391932]; GLB1 (IntAct) [PMID 17174955]; GLCE (IntAct/BioGRID) [PMID 30021884]; GOLT1B (IntAct/BioGRID) [PMID 26496610]; GPAA1 (IntAct/BioGRID) [PMID 28514442]; GPR141 (IntAct/BioGRID) [PMID 28514442]; GPR21 (IntAct/BioGRID) [PMID 28514442, 33961781]; GPR35 (IntAct/BioGRID) [PMID 28514442, 33961781]; GPR50 (BioGRID) [PMID 33961781]; GPRC5B (IntAct/BioGRID) [PMID 28514442]; GRB7 (IntAct/BioGRID) [PMID 21900206]; GRSF1 (BioGRID) [PMID 23473034]; GUSB (IntAct) [PMID 17174955].
ATP5F1B interacts with H4C1 (BioGRID) [PMID 30804502]; H4C11 (BioGRID) [PMID 30804502]; H4C12 (BioGRID) [PMID 30804502]; H4C13 (BioGRID) [PMID 30804502]; H4C14 (BioGRID) [PMID 30804502]; H4C15 (BioGRID) [PMID 30804502]; H4C16 (BioGRID) [PMID 30804502]; H4C2 (BioGRID) [PMID 30804502]; H4C3 (BioGRID) [PMID 30804502]; H4C4 (BioGRID) [PMID 30804502]; H4C5 (BioGRID) [PMID 30804502]; H4C6 (BioGRID) [PMID 30804502]; H4C8 (BioGRID) [PMID 30804502]; H4C9 (BioGRID) [PMID 30804502]; HADHA (IntAct/BioGRID) [PMID 28892042, 31536960]; HADHB (BioGRID) [PMID 31536960]; HAPSTR1 (BioGRID) [PMID 33660365]; HAX1 (BioGRID) [PMID 20171186]; HDAC4 (BioGRID) [PMID 27684187]; HDAC5 (BioGRID) [PMID 21081666]; HDAC6 (BioGRID) [PMID 26643866, 35676659]; HEXIM1 (BioGRID) [PMID 29845934]; HINT2 (BioGRID) [PMID 32877691]; HMOX2 (IntAct/BioGRID) [PMID 21900206, 31536960]; HNF4A (BIND) [PMID 14988562].
ATP5F1B interacts with HNRNPA1 (BioGRID) [PMID 25324306]; HNRNPA2B1 (BioGRID) [PMID 22939629]; HNRNPA3 (BioGRID) [PMID 22939629, 35831314]; HSCB (BioGRID) [PMID 33957083]; HSD3B7 (BioGRID) [PMID 34079125]; HSP90AA1 (BioGRID) [PMID 26344197]; HSP90AB1 (BioGRID) [PMID 26344197]; HSPA5 (IntAct/BioGRID) [PMID 17174955, 28892042, 31536960, 36042349]; HSPA8 (BioGRID) [PMID 27684187, 32687490, 35831314]; HSPA9 (IntAct/BioGRID) [PMID 24983503, 28892042, 31536960]; HSPD1 (IntAct/BioGRID) [PMID 17174955, 24983503, 28892042, 29568061, 31536960]; HTR1B (BioGRID) [PMID 33961781]; HTR1E (IntAct/BioGRID) [PMID 26186194, 28514442, 33961781]; HTR2C (IntAct/BioGRID) [PMID 28514442, 33961781]; HUNK (IntAct) [PMID 35914814]; HUWE1 (BioGRID) [PMID 25147182]; IFI16 (BioGRID) [PMID 31665637]; IFITM3 (IntAct/BioGRID) [PMID 30833792]; IKBKG (IntAct) [PMID 14743216]; ILK (IntAct/BioGRID) [PMID 25852190]; IMMT (BioGRID) [PMID 31536960]; IPO4 (BioGRID) [PMID 26344197]; IRAK1 (IntAct/BioGRID) [PMID 25852190]; ISG15 (BioGRID) [PMID 16009940, 33024031]; ITFG1 (BioGRID) [PMID 25437307].
ATP5F1B interacts with ITGA4 (BioGRID) [PMID 22623428]; JUN (IntAct) [PMID 25609649]; KANK2 (IntAct) [PMID 22371500]; KAT6A (BioGRID) [PMID 36180891]; KCTD9 (BioGRID) [PMID 36055981]; KDSR (BioGRID) [PMID 33961781]; KIF14 (BioGRID) [PMID 31586073]; KIF20A (BioGRID) [PMID 31586073]; KIF23 (BioGRID) [PMID 31586073]; KRT8 (BioGRID) [PMID 34079125]; LAMTOR1 (BioGRID) [PMID 34079125]; LARP7 (BioGRID) [PMID 29845934]; LCOR (IntAct) [PMID 35914814]; LGALS9 (BioGRID) [PMID 31995728]; LHFPL4 (IntAct/BioGRID) [PMID 28514442, 33961781]; LNX2 (IntAct/BioGRID) [PMID 21516116, 29892012, 31515488]; LONP1 (BioGRID) [PMID 31536960, 32877691]; LOXL2 (BioGRID) [PMID 31409639]; LRPPRC (IntAct/BioGRID) [PMID 28892042, 31536960, 32877691]; LRRC59 (BioGRID) [PMID 31536960]; LRRK2 (IntAct) [PMID 31046837]; MACF1 (IntAct/BioGRID) [PMID 30021884]; MALSU1 (IntAct) [PMID 28892042]; MAOA (IntAct) [PMID 17174955]; MAP1B (BioGRID) [PMID 35777956].
ATP5F1B interacts with MAP1LC3A (IntAct) [PMID 20562859]; MAP1LC3B (IntAct) [PMID 20562859]; MAPK3 (BioGRID) [PMID 19847302]; MAPK6 (IntAct/BioGRID) [PMID 26972000]; MAPT (IntAct) [PMID 35063084]; MARCKS (BioGRID) [PMID 34079125]; MAST3 (IntAct/BioGRID) [PMID 25852190]; MAX (BIND) [PMID 12808131]; MBOAT1 (IntAct/BioGRID) [PMID 26496610]; MCAT (IntAct) [PMID 28892042]; MCCC2 (BioGRID) [PMID 31536960]; MCM2 (BioGRID) [PMID 25963833]; MCUB (BioGRID) [PMID 32877691]; MCUR1 (BioGRID) [PMID 32877691]; MDH2 (BioGRID) [PMID 22939629, 32877691]; MED12 (BioGRID) [PMID 27684187]; MEN1 (BioGRID) [PMID 35850772]; MEPCE (BioGRID) [PMID 29845934]; METTL14 (IntAct/BioGRID) [PMID 29507755]; METTL15 (BioGRID) [PMID 32877691]; METTL17 (BioGRID) [PMID 32877691]; MGST1 (BioGRID) [PMID 31536960]; MGST3 (IntAct) [PMID 29568061]; MIEF1 (IntAct) [PMID 28892042]; MMGT1 (BioGRID) [PMID 27342126].
ATP5F1B interacts with MOG (BioGRID) [PMID 33961781]; MPO (IntAct) [PMID 17174955]; MRM1 (BioGRID) [PMID 29568061]; MRM3 (IntAct) [PMID 28892042]; MRPL11 (BioGRID) [PMID 32877691]; MRPL58 (IntAct/BioGRID) [PMID 20186120, 32877691]; MRPS26 (BioGRID) [PMID 32877691]; MRRF (BioGRID) [PMID 32877691]; MSN (BioGRID) [PMID 35831314]; MSX2 (BioGRID) [PMID 35356984]; MT-ATP6 (IntAct) [PMID 23260140]; MT-ATP8 (IntAct/BioGRID) [PMID 28514442]; MT-CO2 (BioGRID) [PMID 31536960]; MTCH2 (BioGRID) [PMID 26344197, 31536960, 32877691]; MTERF3 (IntAct/BioGRID) [PMID 28892042, 32877691]; MTERF4 (IntAct) [PMID 28892042]; MTG2 (IntAct/BioGRID) [PMID 28892042, 32877691]; MTIF2 (BioGRID) [PMID 32877691]; MTIF3 (BioGRID) [PMID 32877691]; MTRES1 (BioGRID) [PMID 32877691]; MTRF1 (BioGRID) [PMID 32877691]; MTRF1L (BioGRID) [PMID 32877691]; MYC (BIND/BioGRID) [PMID 12808131, 29467282, 35013218, 36424410]; MYL12A (BioGRID) [PMID 31536960]; MYL6 (BioGRID) [PMID 22939629].
ATP5F1B interacts with NAA40 (BioGRID) [PMID 33916271]; NCAPD3 (IntAct) [PMID 29028794]; NCDN (BioGRID) [PMID 28561026]; NDN (IntAct/BioGRID) [PMID 32529326]; NDUFA12 (BioGRID) [PMID 22939629]; NDUFA2 (BioGRID) [PMID 22939629]; NDUFA3 (BioGRID) [PMID 31536960]; NDUFA5 (BioGRID) [PMID 31536960]; NDUFA6 (BioGRID) [PMID 31536960]; NDUFA7 (BioGRID) [PMID 31536960]; NDUFA8 (BioGRID) [PMID 31536960]; NDUFA9 (BioGRID) [PMID 31536960]; NDUFAB1 (IntAct) [PMID 28892042]; NDUFB10 (BioGRID) [PMID 31536960]; NDUFB11 (BioGRID) [PMID 31536960]; NDUFB8 (BioGRID) [PMID 31536960]; NDUFB9 (BioGRID) [PMID 22939629, 31536960]; NDUFS1 (BioGRID) [PMID 22939629, 31536960]; NDUFS2 (BioGRID) [PMID 31536960]; NDUFS3 (BioGRID) [PMID 31536960]; NDUFS5 (BioGRID) [PMID 31536960]; NDUFS6 (BioGRID) [PMID 31536960]; NDUFS7 (BioGRID) [PMID 31536960]; NDUFS8 (BioGRID) [PMID 31536960]; NDUFV1 (BioGRID) [PMID 31536960].
ATP5F1B interacts with NEDD4 (IntAct/BioGRID) [PMID 24981860]; NEK4 (IntAct/BioGRID) [PMID 25798074]; NFKB1 (IntAct) [PMID 25609649]; NGB (BioGRID) [PMID 31405213]; NIPSNAP1 (BioGRID) [PMID 31536960]; NNT (BioGRID) [PMID 22939629, 31536960]; NOA1 (IntAct) [PMID 28892042]; NPM3 (BioGRID) [PMID 26344197]; NR2C2 (BioGRID) [PMID 30463901]; NR3C1 (BioGRID) [PMID 35124280]; NSUN4 (IntAct) [PMID 28892042]; NTRK1 (BioGRID) [PMID 25921289]; NTSR1 (BioGRID) [PMID 33961781]; NUDCD2 (BioGRID) [PMID 32665550]; OBSL1 (BioGRID) [PMID 24711643]; OGDH (IntAct/BioGRID) [PMID 28892042, 31536960]; OGT (BioGRID) [PMID 32994395]; OPRL1 (BioGRID) [PMID 33961781]; OTC (BioGRID) [PMID 32877691]; OTUB1 (IntAct) [PMID 26752685]; OXA1L (BioGRID) [PMID 22939629]; P2RY1 (BioGRID) [PMID 33961781]; P2RY12 (IntAct/BioGRID) [PMID 26186194, 28514442, 33961781]; P2RY6 (IntAct/BioGRID) [PMID 30833792]; P4HA1 (BioGRID) [PMID 31536960].
ATP5F1B interacts with P4HB (BioGRID) [PMID 22939629, 26344197, 31536960]; PA2G4 (BioGRID) [PMID 22939629]; PAGE4 (BioGRID) [PMID 32698014]; PCBP1 (BioGRID) [PMID 35102251]; PCCB (BioGRID) [PMID 31536960]; PDHA1 (IntAct/BioGRID) [PMID 28892042, 31536960, 34079125]; PDHB (IntAct/BioGRID) [PMID 28892042, 31536960]; PDK1 (IntAct/BioGRID) [PMID 28892042, 29568061]; PDK2 (IntAct) [PMID 28892042]; PDK3 (IntAct) [PMID 28892042]; PEX14 (BioGRID) [PMID 34079125]; PHB1 (IntAct/BioGRID) [PMID 24983503, 26344197, 27025967, 31536960]; PHB2 (BioGRID) [PMID 31536960, 34079125]; PHGDH (BioGRID) [PMID 36147463]; PIH1D1 (BioGRID) [PMID 28515276]; PILRB (BioGRID) [PMID 33961781]; PIN1 (IntAct/BioGRID) [PMID 21900206]; PLEKHA4 (BioGRID) [PMID 31091453]; PLG (HPRD) [PMID 10077593]; PLOD2 (BioGRID) [PMID 35831314]; PMPCA (BioGRID) [PMID 32877691]; PMPCB (BioGRID) [PMID 32877691]; PMS2CL (IntAct) [PMID 30021884]; POLRMT (IntAct) [PMID 28892042]; POR (BioGRID) [PMID 31536960].
ATP5F1B interacts with POU2F1 (BioGRID) [PMID 27465491]; PPP1CC (IntAct/BioGRID) [PMID 21382349]; PPT1 (BioGRID) [PMID 25865307, 26217791]; PRC1 (BioGRID) [PMID 31586073]; PRDX3 (BioGRID) [PMID 31536960]; PRKAB2 (IntAct) [PMID 24625528]; PRKN (BioGRID) [PMID 32929329, 35256949, 35509820]; PRMT1 (BioGRID) [PMID 34728620]; PRPF8 (BioGRID) [PMID 28515276]; PRRC2C (BioGRID) [PMID 35831314]; PRTN3 (IntAct) [PMID 17174955]; PSMA3 (BioGRID) [PMID 22079093, 30009671]; PSMA6 (BioGRID) [PMID 35831314]; PSMD4 (BioGRID) [PMID 12601813]; PSME3 (IntAct/BioGRID/HPRD) [PMID 16169070]; PTBP1 (BioGRID) [PMID 26344197]; PTCD1 (IntAct) [PMID 28892042]; PTGES2 (BioGRID) [PMID 31536960]; PTPN5 (IntAct/BioGRID) [PMID 28330616, 28675297]; PXMP2 (BioGRID) [PMID 34079125]; RAB1A (BioGRID) [PMID 35831314]; RAB3B (BioGRID) [PMID 34079125]; RAB5IF (BioGRID) [PMID 31536960]; RAB7A (BioGRID) [PMID 31536960]; RAB9A (BioGRID) [PMID 34079125].
ATP5F1B interacts with RAD18 (IntAct/BioGRID) [PMID 30021884]; RAF1 (IntAct/BioGRID) [PMID 36244648, 37045861]; RBM39 (BioGRID) [PMID 28302793]; RC3H1 (BioGRID) [PMID 30209976]; RC3H2 (BioGRID) [PMID 30209976]; RCHY1 (BioGRID) [PMID 34091597]; RCN2 (BioGRID) [PMID 31536960]; RDX (BioGRID) [PMID 35831314]; RECQL4 (BioGRID) [PMID 29229926]; RELL1 (IntAct/BioGRID) [PMID 28514442, 33961781]; REST (BioGRID) [PMID 27976729]; RETREG3 (IntAct/BioGRID) [PMID 28514442, 33961781]; RHOG (BioGRID) [PMID 31871319]; RIGI (BioGRID) [PMID 32513696]; RIN3 (IntAct/BioGRID) [PMID 32552912]; RNF2 (BioGRID) [PMID 24457600]; RNF4 (BioGRID) [PMID 29180619]; RNF8 (BioGRID) [PMID 35831895]; RPL18 (BioGRID) [PMID 22939629]; RPL4 (BioGRID) [PMID 22939629]; RPP14 (IntAct/BioGRID) [PMID 21900206]; RPS2 (BioGRID) [PMID 22939629]; RPS3A (BioGRID) [PMID 22939629]; RPUSD3 (BioGRID) [PMID 32877691]; RPUSD4 (BioGRID) [PMID 32877691].
ATP5F1B interacts with RUFY1 (BioGRID) [PMID 36282215]; S1PR2 (IntAct/BioGRID) [PMID 28514442, 33961781]; SCAMP2 (BioGRID) [PMID 33961781]; SCARB2 (IntAct) [PMID 17174955]; SCARNA22 (BioGRID) [PMID 22751105]; SCCPDH (BioGRID) [PMID 31536960]; SDHA (IntAct) [PMID 24983503]; SDHB (IntAct/BioGRID) [PMID 22939629, 24983503]; SDHC (IntAct) [PMID 24983503]; SDHD (IntAct) [PMID 24983503]; SEPTIN9 (BioGRID) [PMID 35831314]; SFXN1 (BioGRID) [PMID 31536960, 34079125]; SGCZ (IntAct/BioGRID) [PMID 28514442]; SIRT3 (IntAct/BioGRID) [PMID 19343720]; SKI (BioGRID) [PMID 25670202]; SLC15A3 (IntAct/BioGRID) [PMID 30833792]; SLC16A11 (IntAct) [PMID 28666119]; SLC19A2 (IntAct/BioGRID) [PMID 28514442, 33961781]; SLC22A12 (IntAct/BioGRID) [PMID 28514442]; SLC25A24 (BioGRID) [PMID 31536960]; SLC25A5 (IntAct) [PMID 17174955, 24983503]; SLC25A6 (IntAct) [PMID 17174955]; SLC27A3 (IntAct/BioGRID) [PMID 28514442, 33961781]; SLC35F1 (IntAct/BioGRID) [PMID 28514442, 33961781]; SLC40A1 (BioGRID) [PMID 30021884].
ATP5F1B interacts with SLC43A3 (BioGRID) [PMID 33961781]; SLC6A5 (IntAct/BioGRID) [PMID 28514442]; SLCO1B1 (HPRD) [PMID 11410595]; SLIRP (IntAct) [PMID 28892042]; SMIM11 (BioGRID) [PMID 33961781]; SMN1 (IntAct/BioGRID) [PMID 21900206]; SMN2 (IntAct/BioGRID) [PMID 21900206]; SMURF2 (IntAct) [PMID 18157088]; SNAI1 (BioGRID) [PMID 29331416]; SNAP25 (IntAct) [PMID 30610939]; SNW1 (BioGRID) [PMID 35831314]; SOX2 (BioGRID) [PMID 34732716]; SPOP (BioGRID) [PMID 32905556]; SPRTN (BioGRID) [PMID 23254330, 33567341]; SQOR (BioGRID) [PMID 31536960]; SQSTM1 (BioGRID) [PMID 30581152]; SSBP1 (BioGRID) [PMID 32877691]; STAU1 (BioGRID) [PMID 23125841]; STIP1 (BioGRID) [PMID 33239621]; STS (IntAct) [PMID 17174955]; SURF1 (BioGRID) [PMID 32877691]; SUZ12 (BioGRID) [PMID 24457600]; TACO1 (BioGRID) [PMID 32877691]; TACR1 (IntAct/BioGRID) [PMID 28514442]; TAF1 (BIND) [PMID 12808131].
ATP5F1B interacts with TAGLN2 (BioGRID) [PMID 26344197]; TANK (IntAct/BioGRID) [PMID 30561431]; TAS2R14 (BioGRID) [PMID 33961781]; TAS2R19 (BioGRID) [PMID 33961781]; TAS2R41 (IntAct/BioGRID) [PMID 28514442]; TBRG4 (BioGRID) [PMID 32877691]; TBX3 (BioGRID) [PMID 27684187]; TERT (BioGRID) [PMID 23741361]; TES (BioGRID) [PMID 28378594]; TFAM (BioGRID) [PMID 32877691]; TFB1M (IntAct) [PMID 28892042]; TFB2M (IntAct/BioGRID) [PMID 30021884]; TFCP2 (BioGRID) [PMID 31501420]; TFRC (BioGRID) [PMID 31536960]; TGOLN2 (BioGRID) [PMID 35696571]; TK1 (IntAct/BioGRID) [PMID 21900206]; TMEM120A (IntAct/BioGRID) [PMID 28514442, 33961781]; TMEM208 (BioGRID) [PMID 33961781]; TMEM63B (IntAct/BioGRID) [PMID 26496610]; TMEM70 (BioGRID) [PMID 32877691]; TMEM88 (BioGRID) [PMID 33961781]; TMPO (BioGRID) [PMID 28902428]; TNFAIP8L1 (BioGRID) [PMID 35152003]; TNIP2 (BioGRID) [PMID 27609421]; TOMM22 (BioGRID) [PMID 22939629, 31536960].
ATP5F1B interacts with TOMM40 (BioGRID) [PMID 31536960]; TOMM5 (BioGRID) [PMID 31536960]; TPP1 (IntAct/BioGRID) [PMID 17174955, 31536960]; TPT1 (IntAct) [PMID 27607350]; TRAP1 (BioGRID) [PMID 34079125]; TRIM25 (IntAct) [PMID 22810585]; TRIM31 (BioGRID) [PMID 34650049]; TRIM37 (BioGRID) [PMID 33194618]; TRIM55 (BioGRID) [PMID 18157088]; TRIM6 (BioGRID) [PMID 31992359]; TRIM63 (IntAct/BioGRID) [PMID 18157088, 23695782]; TRIM67 (BioGRID) [PMID 36215168]; TRMT61B (IntAct/BioGRID) [PMID 29568061]; TRUB2 (BioGRID) [PMID 32877691]; TSFM (BioGRID) [PMID 32877691]; TTN (IntAct/BioGRID) [PMID 30021884]; TUBA1A (BioGRID) [PMID 22939629]; TUBA1C (IntAct/BioGRID) [PMID 26496610]; TUBB (BioGRID) [PMID 26344197]; TUFM (IntAct/BioGRID) [PMID 24983503, 31536960, 32877691]; UBE2M (BioGRID) [PMID 28581483]; UBL4A (BioGRID) [PMID 23246001]; UBQLN2 (BioGRID) [PMID 30442662]; UFL1 (BioGRID) [PMID 32807901]; UNC93B1 (IntAct/BioGRID) [PMID 30833792].
ATP5F1B interacts with UQCRC1 (BioGRID) [PMID 22939629, 31536960]; UQCRC2 (BioGRID) [PMID 22939629, 26344197, 31536960]; UQCRH (BioGRID) [PMID 31536960]; UQCRQ (BioGRID) [PMID 31536960]; USP11 (BioGRID) [PMID 33567341]; VCAM1 (IntAct/BioGRID) [PMID 19738201, 22623428]; VCL (BIND) [PMID 15163412]; VCP (BioGRID) [PMID 31536960, 35562734]; VDAC1 (IntAct/BioGRID) [PMID 17174955, 23260140, 26344197, 31536960]; VDAC2 (IntAct/BioGRID) [PMID 23260140, 26344197, 31536960]; VDAC3 (IntAct/BioGRID) [PMID 23260140, 26344197, 31536960]; VEGFD (IntAct/BioGRID) [PMID 30021884]; VIPR1 (IntAct/BioGRID) [PMID 28514442, 33961781]; VIPR2 (IntAct/BioGRID) [PMID 28514442, 33961781]; VIRMA (BioGRID) [PMID 29507755]; VWA8 (BioGRID) [PMID 32877691]; WARS1 (BioGRID) [PMID 35831314]; WDR5 (BioGRID) [PMID 33022573]; WDR76 (BioGRID) [PMID 31353912]; YAP1 (BioGRID) [PMID 31501420]; YARS2 (IntAct) [PMID 28892042]; YBX1 (IntAct) [PMID 28892042]; YIPF5 (IntAct/BioGRID) [PMID 26496610]; YWHAE (BioGRID) [PMID 20462248]; YWHAG (IntAct/HPRD) [PMID 15324660].
ATP5F1B interacts with YWHAQ (BioGRID) [PMID 20618440]; YWHAZ (IntAct) [PMID 15161933, 20618440]; ZBTB18 (IntAct) [PMID 35800763]; ZC3H18 (BioGRID) [PMID 29298432]; ZFP36L2 (BioGRID) [PMID 29449217]; ZFYVE27 (IntAct/BioGRID) [PMID 28514442, 33961781]; ZNF598 (BioGRID) [PMID 28685749]; ZNF746 (BioGRID) [PMID 25315684]; ZNF782 (BioGRID) [PMID 31536960]; ZRANB1 (BioGRID) [PMID 35944360].
ATP5F1B is in a complex with ATP5F1A (IntAct/CORUM) [PMID 12110673, 14681455, 25938092, 26297831]; ATP5F1C (IntAct/CORUM) [PMID 12110673, 14681455, 25938092, 26297831]; ATP5F1D (IntAct/CORUM) [PMID 12110673, 14681455, 25938092, 26297831]; ATP5F1E (IntAct/CORUM) [PMID 12110673, 14681455, 25938092, 26297831]; ATP5F1EP2 (IntAct) [PMID 14681455, 25938092, 26297831]; ATP5IF1 (CORUM) [PMID 12110673]; ATP5MC1 (IntAct/CORUM) [PMID 12110673, 14681455, 25938092, 26297831]; ATP5MC2 (IntAct) [PMID 14681455, 25938092, 26297831]; ATP5MC3 (IntAct) [PMID 14681455, 25938092, 26297831]; ATP5ME (IntAct/CORUM) [PMID 12110673, 14681455, 25938092, 26297831]; ATP5MF (IntAct/CORUM) [PMID 12110673, 14681455, 25938092, 26297831]; ATP5MG (IntAct/CORUM) [PMID 12110673, 14681455, 25938092, 26297831]; ATP5MGL (IntAct) [PMID 14681455, 25938092, 26297831]; ATP5MJ (IntAct) [PMID 14681455, 25938092, 26297831]; ATP5MK (IntAct) [PMID 14681455, 25938092, 26297831]; ATP5PB (IntAct/CORUM) [PMID 12110673, 14681455, 25938092, 26297831]; ATP5PD (IntAct/CORUM) [PMID 12110673, 14681455, 25938092, 26297831]; ATP5PF (IntAct/CORUM) [PMID 12110673, 14681455, 25938092, 26297831]; ATP5PO (IntAct/CORUM) [PMID 12110673, 14681455, 25938092, 26297831]; MT-ATP6 (IntAct/CORUM) [PMID 12110673, 14681455, 25938092, 26297831]; MT-ATP8 (IntAct/CORUM) [PMID 12110673, 14681455, 25938092, 26297831].